PD181660
Homo sapiens, Probes & Drugs

Targets (8):
- CA1 (carbonic anhydrase 1): biochemical pActivity 6.97
- CA12 (carbonic anhydrase 12): biochemical pActivity 7.15
- CA14 (carbonic anhydrase 14): biochemical pActivity 7.34
- CA2 (carbonic anhydrase 2): biochemical pActivity 6.97
- CA5A (carbonic anhydrase 5A): biochemical pActivity 8.03
- CA5B (carbonic anhydrase 5B): biochemical pActivity 8.05
- CA7 (carbonic anhydrase 7): biochemical pActivity 7.8
- CA9 (carbonic anhydrase 9): biochemical pActivity 7.08
